# abnormal developmental vascular remodeling

Organism: Mus musculus (genes given as human orthologs)
Source: Harmonizome dataset MPO Gene-Phenotype Associations
Set type: phenotype
Association: gene-phenotype associations from phenotyping studies of knockout mice
Measurement: association by various assays depending on phenotype

any anomaly in the process by which existing vessels are reorganized during development (Mammalian Phenotype Ontology, MP_0009577)

Genes (40):
AIP, ANGPT2, TBX4, NUMB, HIF1A, PTGS2, PTGER4, ARNT, SMARCA4, LEF1, ARID3B, CCM2, MIB1, CACNA1C, FLNA, GPC3, ATE1, NRARP, EFNB2, HPGD, RIPPLY3, MYH11, ACVRL1, EDNRA, PTPRB,
RBPJ, CXCL12, MAP3K7, PCSK5, CXCR4, SLCO2A1, TFAP2B, ERG, VEGFA, DLL4, TMEM100, FOXC1, AHR, ARAP3, ARHGEF15

Link: http://www.informatics.jax.org/searches/Phat.cgi?id=MP:0009577
